Organism: Rattus norvegicus
Source: Gene Ontology annotations
Aspect: molecular function
Evidence codes: IBA biological aspect of ancestor; IEA electronic annotation; IMP mutant phenotype; ISO sequence orthology; ISS sequence or structural similarity

Genes annotated directly (12):
- Map2k1: enables, IEA; ISO
- Iqgap1 (IQ motif containing GTPase activating protein 1): enables, ISO
- Ksr2: enables, IEA; ISO
- Mapk8ip2: enables, IBA; IEA; ISO
- Pxn (paxillin): enables, ISO
- Spag9 (sperm associated antigen 9): enables, IEA; IBA; ISO
- Mapk8ip1: enables, IMP PMID:17348686; IBA; IEA; ISO
- Ksr1: enables, IEA; ISO
- Map2k2: enables, ISO
- Akap13 (A-kinase anchoring protein 13): enables, IMP PMID:23716597; ISS; IBA; ISO
- Sh3rf1 (SH3 domain containing ring finger 1): enables, ISS; ISO
- Mapk8ip3: enables, IEA; IBA; ISO

GO term: MAP kinase scaffold activity
The binding activity of a molecule that functions as a physical support for the assembly of a multiprotein mitogen-activated protein kinase (MAPK) complex. Binds multiple kinases of the MAPKKK cascade, and also upstream signaling proteins, permitting those molecules to function in a coordinated way. Bringing together multiple enzymes and their substrates enables the signal to be transduced quickly and efficiently.
Identifier: GO:0005078
Synonyms: MAP-kinase scaffold protein activity
Parent terms: is a signaling adaptor activity; is a protein complex scaffold activity
